# protein/peptide modification: absent (fludioxonil)

Organism: Saccharomyces cerevisiae S288C
Source: Saccharomyces Genome Database phenotype annotations

Genes whose perturbation gives this phenotype (1):
- SSD1 (mRNA-binding translational repressor SSD1): null, classical genetics, phosphorylation of Hog1p resulting from activation of the HOG pathway in wt cells treated with fludi PMID:39218413

Parent terms: is a protein/peptide modification: absent
